# cell wall mannoprotein biosynthetic process

Organism: Candidozyma auris
Source: Gene Ontology annotations
Aspect: biological process
Evidence codes: IEA electronic annotation

The chemical reactions and pathways resulting in the formation of cell wall mannoproteins, any cell wall protein that contains covalently bound mannose residues.

Genes annotated directly (3):
- B9J08_000681: acts upstream of or within, IEA
- B9J08_001216: acts upstream of or within, IEA
- B9J08_002123: acts upstream of or within, IEA

Identifier: GO:0000032
Synonyms: cell wall mannoprotein anabolism; cell wall mannoprotein biosynthesis; cell wall mannoprotein formation; cell wall mannoprotein synthesis
Parent terms: is a cell wall glycoprotein biosynthetic process
